cell wall modification
Aspergillus nidulans FGSC A4, Gene Ontology annotations

The series of events leading to chemical and structural alterations of an existing cell wall that can result in loosening, increased extensibility or disassembly.

Identifier: GO:0042545
Parent terms: is a cell wall organization
Aspect: biological process
Evidence codes: IEA electronic annotation

Genes annotated directly (3):
- ANIA_07966 (uncharacterized protein): involved in, IEA
- pmeA (protein pmeA): involved in, IEA
- ANIA_04860 (protein pmeB): involved in, IEA
